Organism: Mus musculus
Source: TFLink, small- and large-scale evidence (part 1 of 3)

Targets (8386):
Ndufab1, Map3k7, Minar1, Abca16, Nampt, Mybpc1, Mroh7, Plekhf2, Mrpl30, Larp1, Fnbp4, Tmem68, Fam161a, Lrrc9, Gosr1, Ficd, Adgrf3, Lair1, Dnajc10, Nfix, Arhgef39, Ankrd45, Mrpl51, Bltp1, Mrap,
Srp9, Map6, Abcc3, Galk2, Lgals8, Plscr1, Kcna3, Bmp5, Nfkbiz, 4930519G04Rik, Rab2b, Exosc5, Foxo1, Zkscan3, Cdan1, Ppard, Cstad, Cmtr1, Prkcz, Ankrd48, Erlec1, Fndc7, Slc18b1, Eva1c, Ergic3,
Oxt, Ppat, Pdp2, Trp53inp2, Dhx30, Htra2, Ctnna1, Mgat4e, Plekhd1, Cdh26, Rfc4, Mvd, Zfp703, Cnmd, Lsm4, Entpd5, Pappa2, Izumo1, Trank1, Phospho1, Gabbr2, Ush2a, Cdc7, Cidec, Eogt,
Hnrnpk, Dennd2c, Tmem237, Ttf2, Hps1, Kctd18, Asl, Fabp12, Rbm15, AK157302, Cit, Antkmt, Atp8b2, Inava, Lgals4, Abcb9, Ddit4, Reep3, Arhgef4, Eif2a, Myl9, St3gal3, Grin2a, Tlcd1, Ppp1r16b,
Polrmt, Bst1, Fbxo9, Irgq, Fst, Cbs, Shbg, Ltbp4, Fcrl6, Pus7l, Ntmt2, Ybx3, Ube2o, Tmem260, Tmem161a, Nkx6-1, Ifnl3, Tmem176b, Spata32, En2, Tada3, Rpl9-ps6, Sstr2, Phf5a, Cpeb2,
Arhgap29, Egfem1, Rasal1, Cnot7, Trip12, Sugp2, Fibp, Hid1, A3galt2, Dgat1, Mall, Senp2, Tmem233, Snx8, Selenom, Setbp1, Smtn, Terb2, Fut1, Pcna, Tagap1, Leng9, Dgkd, Tcf7l2, Chodl,
Cd300ld, Prkci, Crocc2, Paip1, Cyren, Eeig1, Plekhm2, Dars1, Clta, Spred2, Vezt, Phyhipl, Prelid1, Ces1a, Calcoco2, Clcn3, Cradd, Sphk1, Ppp1r12b, Ecel1, Zmat5, Grid2, Efna3, Trim28, Iqsec1,
Csf2rb, Gpr183, Psmb1, Dph3, Rps6ka6, Dynlt5, Cxcl11, Defa25, Elmo1, Smad9, Ube2g2, Eef2k, Ugcg, Ephb3, Rdh8, Prg2, Cntnap5b, Svil, Sirt7, Lztr1, Nfkb1, Lrch3, Wbp4, Pacrgl, Rassf10,
Acacb, Vps51, Vps4a, Agfg1, Psip1, Siral2, Bach2, Ildr2, Ube2q2l, Gas7, Map4k4, Actr5, Pcnx4, Slc50a1, Foxk2, Pcbp2, Prmt2, Ubiad1, Imp4, Kbtbd6, Srcap, Kiaa1522, Ddx55, Nudt8, Gsap,
Gpatch8, Sharpin, Smyd4, Trim66, Tubgcp4, Fnta, Tnni1, Xndc1, Des, Actb, Rheb, Prickle2, Ankrd40, Ciapin1, Bcl9l, Ddx42, Dot1l, H2-DMa, Mtdh, Kank2, Lamc1, Rogdi, Slc5a11, Runx1t1, Cep44,
Ttc32, Slc30a3, Matn2, Hrh3, Mapk6, Prxl2a, Dusp8, Mpp4, Pde6d, Cbr2, St3gal6, Ak1, Lipg, Wdr35, Cnppd1, Ca6, Serpina12, Il21, Tnks, Polr1h, Rarg, Ifrd2, Atp9a, Gm44503, Itsn1,
Itgad, Morc3, Hoxa4, Serpinb9c, Ak6, Pkd2, Echdc1, Shox2, Foxo3, Epb41, Mrpl32, Pex7, Neurl4, Rasa4, Nat14, Slfn8, Ms4a20, Or52d1, Ecrg4, Cope, Cep95, Lingo1, Jph4, Irx2, Fndc11,
Tex9, Tdrd3, Atp6v1e2, Proser2, Ankrd26, Ebna1bp2, Eef1a1, Eef1akmt1, Vma12, Ulk4, Cyfip1, Cox10, Fgf6, Capn5, Lrrc40, Arhgap22, Ccnb1, Lrpap1, Cers6, Aarsd1, Pygo2, Scamp4, Ablim2, Elmod3, Nploc4,
Slc35f2, Mlh1, Osgepl1, Tubgcp2, 2610008E11Rik, Rps9, Clpb, Acer1, Etfbkmt, Proser1, Gm11175, Cobl, Dstyk, Sp110, Faap24, Nbr1, Cenps, Fam221a, Rab3d, Ctnnb1, Adgrl2, Pou3f1, Nfil3, Kpna2, Nbdy,
Dcaf6, F8, Hacd1, Cldn16, Aktip, Rwdd3, Pprc1, Pigb, Ccnyl1, Nlrc3, Ccr5, Gfer, Commd4, Itga2b, Pgd, Rxfp2, Tpst1, Lgals7, Stpg2, Cobll1, Csmd2, Pmpcb, Rbms1, Lrp5, Zer1,
Zmat1, Stau2, Lrrc66, Zfp287, Trpv3, Ctbp1, Card19, Macrod2, Ttyh3, Ankrd53, Lrrtm3, Tcte2, Tceal5, L3mbtl1, Phax, Mier2, Tars2, Smim10l1, Cul5, Vars1, Twf2, Stx4a, Zfp385b, Pip4k2a, Hrh1,
Hsd11b1, Washc4, BC034090, Amotl2, Tpt1, Prr7, Tnr, Tmem8b, Dtd1, Coro1b, Cryz, Aass, Epgn, Atp1b3, Grcc10, Ghrh, Pitpnm1, Deup1, Galnt6, Ipo4, Foxn3, 4930544D05Rik, Yjefn3, Paqr6, Rufy3,
Slc35d3, Abhd14a, Igfbp4, Dchs2, C2cd4a, Slc22a4, Rorc, Tubd1, Adnp, Dyrk1a, Plekha1, Sec31b, Tfcp2, Itgb2l, Pcdh19, Ptgs1, Tmem271rt, Kazn, Dennd6a, Rfc2, Igf2bp1, Emsy, Tcstv6a, Tmem179b, Gm17409,
Padi6, 4930503B20Rik, Oasl1, Bckdhb, Auts2, Sec14l4, Proz, Trpm2, Bcam, Hspa8, Rara, Setdb2, Fra10ac1, Ankdd1b, Chuk, Slc2a4, Slc51a, Klhl17, Gm8127, Or8g51, Rslcan18, Gatb, Otub2, Cd209a, Ech1,
Zfp553, Trib2, Fbn2, Prex2, Ptges3, Zbtb4, Gm10699, Mbnl2, Marchf2, Trarg1, Tmpo, Gm27029, Kti12, Otud5, Fam174c, P4hb, Polr2h, CN725425, Hap1, Garem1, Pbx4, Papola, Shkbp1, Rgl3, Ces2a,
Ambra1, Lrrc45, Shisa4, Tlr1, Celsr1, Mims1, Atp12a, Mpzl3, Slk, Crxos, Il16, Rassf2, Tmprss7, Zfp410, Lmo4, Il18bp, Uba52, Rpusd2, Clk3, Hpcal4, Dnajc27, Smim10l2a, Smim30, Elp3, Slc22a7,
Krt2, Mipol1, Chpf2, Ces1d, Echdc2, Fbxw2, Cables2, Ints14, Il12b, A830005F24Rik, Sbno1, Nphp4, Spag6, Fzd5, Gm11983, Ptk2, Glmp, Ptprg, Axin2, Pds5b, Smco1, Eci1, Psap, Pcdhgb6, Zfp735,
Ak7, 1700020N01Rik, Dsp, Tff2, Atat1, Hgs, Gna12, Prpf40a, Mapkap1, Trim16, Fam185a, Dynlrb2, Dock10, Gpr85, Pbdc1, Fam181a, Fam162a, Ssx2ip, Acer2, Vegfa, Scd2, Zbtb46, Msl2, Psmb8, Myo7a,
Smim14, Noc4l, Rfesd, Tmem45a, Adh6a, Akap10, Fgf9, Il20ra, Nos1ap, Zfp386, Ext2, Mtnd5, Hdhd5, Pask, Kazald1, Elp5, Klk6, Cltc, Mpo, Mtfp1, Rfx7, Hipk1, Rfc5, Gbp7, Rnpc3,
Smim5, Plxna4, Cdipt, Mfap3l, Ugt1a1, Pole4, Plppr3, Dleu7, Shc1, Clcn7, Tectb, Oacyl, Rmnd5b, Nasp, Ctrb1, Tnfrsf25, Kdm4a, Ddx47, Map3k14, Foxd1, Col23a1, Mta2, Mctp1, Wnt2b, Gabrr3,
Cdc42ep3, Efna2, Kdelr3, Fas, Gtsf1, Dnajb5, Pacs2, Rhox12, Lratd1, Rundc3b, Aqp5, Slc25a53, Hip1, Mtnd4, Crppa, Myef2, Pmp22, Jph3, Myo5a, Ppp1r13l, Tnfaip6, Spink14, Azin2, Zfp850, Myl12b,
Rab8b, Gabarap, Pptc7, Cd68, Nkain4, Mrps22, Pmpca, Rbmx, Ddc, Gsdmd, Evi2b, Teddm1a, Mob1b, Dgat2, Pcnx3, Oplah, Rint1, Ssbp2, Nhlh1, Vps41, Mbd2, 9130230L23Rik, Rnf180, Elf5, Ulbp3,
Tarbp2, Tmem38a, Ehbp1, Sart3, Myo19, Polr1d, Mrpl3, Mlx, Kctd5, N4bp2l1, Hfm1, Enpp5, Scml4, Exoc7, Mapk14, Tgfbrap1, Mpl, Jhy, Snx32, Eif2ak1, Lef1, Lck, Atp2b2, Emc4, Gps2,
Noxa1, Gpr107, Jsrp1, Ndst4, Anapc2, Flywch2, Ctsa, Piga, Gsn, Nuak1, Spc24, Emid1, Neu3, Wsb1, Tmem135, Ftl1, S100z, Galnt4, Dgkz, Ipcef1, Nudt18, Cog6, Coq9, Adamtsl2, Cdca7l,
Cda, Hoxd13, Popdc2, Slc9a5, Glp1r, Stxbp4, Shoc2, Polr1g, Lztfl1, Aknad1, Icosl, Rfx8, Enthd1, Paxbp1, Fgf1, Mcee, Entpd6, Sppl3, Poldip2, Frmd4a, Eps8l3, Abcf1, Hnrnpa0, Pdcl3, Adcy9,
Rtn4, Sox12, Fer1l6, Gtpbp6, Tom1l1, Lin9, Tmem248, Lrrc28, Cuzd1, Desi2, Naglu, Ociad1, Camta1, Akr7a5, Brca1, Tob1, Aip, Hsd17b11, Egflam, Ddx25, Dnajc21, Isoc2b, Pdxdc1, Clptm1l, Zfp143,
Nsun3, Dnajc14, Wfdc13, Bysl, Ess2, Gtf2h4, Lrrk1, Rab2a, Dnah2, Lrig1, Baz2b, Rph3a, Rnf5, Ndufaf6, Vwc2l, Skil, Gm10300, Tmem218, Zfp57, Bad, Polr2g, Kmt2d, Adcy10, Kat5, Epha6,
T, 1700018B08Rik, Qser1, Mrps33, Ttc24, Gulp1, Smim22, Khdc4, Lypla2, Cyp2ab1, Armc9, Btnl9, Zfp467, F2rl2, Wwox, Fam219b, Ggct, Calr, Adgrl4, Impact, Zkscan8, Ncmap, D130043K22Rik, Fbxo24, Gm10203,
Ppp2r3a, Sdr42e1, Cma1, Mpdz, Cfap74, Ccdc169, Dusp16, Cenpv, Dlgap4, Mtnd6, Frzb, Coro1c, Ung, Zmym6, Hoxb2, Trrap, Ngp, Mycbp2, Abcf3, Rbp4, Ctxnd1, Actn3, Nos3, Acad10, 9230112D13Rik,
Runx3, Gpx1, Atxn7l1, Hhex, Slc25a48, Gm11042, Adhfe1, Nkx1-2, Snx10, Tor1a, Fer1l4, Lsm12, Wwp2, Cavin4, Dcun1d2, Gpaa1, Sec22b, Tgfb1, Ak2, Cpa1, Skic2, Trbv19, Vmo1, Zbtb38, Kptn,
Dsg2, Kcnb2, Sema5b, Fam120a, Ksr2, Cacna1c, Fam234b, Ap1s3, Fbxl21, Rfx5, Klk1b9, Unc13c, Chrna9, Cacng2, Zdhhc18, Arl8a, Gng4, Trgv2, Sema4b, Nog, Pla2g10, Trip4, Htr6, Cd44, Cyp2t4,
Spag5, Cap2, Nrg2, Alkbh4, Zfp512b, Rapgef3, Cc2d1a, Mettl28, Edem3, Rcbtb1, C1ql1, Anks4b, Zbtb21, Josd1, Rnf2, Nags, Nfyb, Tmem132e, Ppp1r35, Klrb1f, Sfxn1, Afp, Tmem170, Polr2j, Pglyrp2,
Morn1, Lrrc14, Wnt5a, Slc6a20a, Pml, Pomp, Or5l14, Rab3gap2, Epha7, Sumo2, Tyw1, Mogs, Capn1, Serinc1, Rrm2b, Bfsp1, Cirsr, Kif7, Capza1, Itgbl1, Ubxn10, Tox4, Mocs2, Cdc42bpg, Vrk3,
Rasgrp4, Snph, Zfp69, Or11h4b, Snx14, Dynlrb1, Sorl1, Acp1, Spag4, Tm7sf3, Kctd14, Prex1, Cul1, Trappc14, Wdr5, Gfm2, Unc80, Top3b, Myt1l, Eif3m, Tef, Dusp14, Plekha2, Flot1, Mrpl19,
Smg9, Lrriq3, Scp2, Slc26a2, Phc3, Tcp1, Zfp112, Rbm22, Fam167b, Clybl, Itm2a, Vps37a, Btf3l4, Rab25, Ca3, Mprip, Vmn1r4, Unc5d, Serpina3n, Suco, Tpx2, Zwilch, Acbd4, Bin2, Cfap263,
2700049A03Rik, Snapc5, Clcn1, Mthfd2, Trp53rkb, Wdtc1, Ccdc181, Lypd9, Slc30a9, Tbc1d9, Armh1, Kcnn1, Phf11, B3galt6, Fimp1, Slx1b, Mrpl43, Usp18, Cym, Rfx6, Mindy3, Dpy19l1, Kcnt1, Gcsh, Rab6a,
Tm2d2, Acvr2a, Tspan13, Calcoco1, Nmt1, Rab28, Actl11, Ndufs7, Rnf182, Pnma8b, Hmgb3, Lce1j, Bphl, Kcnip2, Ncaph, Dennd2a, Fbxo6, Ptpra, Mapk3, Anxa4, Tmem201, Ddah2, Gtf2b, Cfap221, Lmbrd1,
Thrap3, Hoxb5, Mapk8ip2, Clk1, Rad18, Slc30a1, Urad, Nek4, Tmem120b, Oprm1, Spink10, Rxra, Nrxn3, BB014433, Sdhaf2, Cracr2b, Sec11a, Irx6, Gm43738, Xpa, Pex10, Gm973, Nwd1, Alkbh8, Ptbp1,
Elf3, Stk38l, Mgmt, Arhgef3, Tceanc, Lrrc63, Oas3, Agap1, Rapgef1, Lrrc74b, Rad51, Zfp954, Nme7, Kdm1a, Eif2b3, Rab11a, Wnt11, Setx, H2-Eb2, Oser1, Dio2, Cert1, Il7, Lat2, Lamc2,
Sgce, Rcbtb2, Shmt1, Apobec4, Ppp6r2, Rps19, Bmp10, Lamb1, Mcub, Gm17387, Slc25a12, Cdk14, Spout1, Emc6, Chmp3, Mapk1ip1, Rnf145, Stox2, Insrr, Zmym3, Cacng6, Mnd1, Cxadr, Naa50, Fkbp2,
Gm42669, Rbm47, Mrps18a, Nup188, Cdk4, Tmem39a, Nfrkb, Zfp91, Wfikkn1, Rab40c, Cacnb1, Ces3b, Nit1, Phrf1, Col13a1, Notch1, Ndel1, Abca12, Etnppl, Prkcd, Kctd9, Atp6v1d, Efhd1, Rab6b, Kcnn2,
Nek5, Ubap2, Abcc6, Numa1, Csde1, Slc25a19, Ttc38, Uros, Nt5m, Kdm4b, Armc5, Cip2a, Tulp4, Ifitm10, Inhbe, Spmip8, Rfx2, Cpsf1, Gm11627, Lsm5, Atp13a2, Vapb, Poc1b, Bag2, Myo18a,
Pcnx2, Ldlrad2, Mettl13, Fam221b, Rps27, Yars1, Cenpl, Erich2, Efl1, Rtp4, Ighmbp2, Yif1a, Ugt1a6a, Chmp4b, Inca1, Dnajc5, Pdlim2, Abhd14b, Sipa1, Parp11, Zfp760, Slc33a1, Tgm5, Nadk, Ppm1g,
Rtbdn, Sh3bgrl3, Hspa14, Slc12a8, Tchp, Suz12, M1ap, Tmem245, Cbfa2t3, Txndc5, Adamtsl1, Mrpl38, Arhgef5, Slc1a4, St3gal2, Rpl10, Me1, Ankrd29, Cep350, Arhgap36, Wdr11, Clpx, Or13j1, Pakap, Ptpn18,
Rab35, Pstk, Tmem178, Fhad1, Kin, Tldc2, Slc12a9, Gm20696, Cabp1, Ntrk3, Rimbp3, Pdf, Ptprf, Eml2, Smcr8, Galr3, Pvr, Cyth1, Pfkp, Zfp658, Dclk1, Mbp, Gtpbp2, Elovl3, Fmo2,
Ier5l, Dlx2, Epc2, P2ry6, Utp15, Ska1, Xrn1, Stk33, Srsf5, Defb42, Rad51c, Arhgap42, Gnai2, Ap1ar, Sfxn5, Timm17b, Dlk2, Vav3, Zfp541, Pabpn1, Ssh2, Epn3, Rbp7, Hmg20b, Setd5,
Sec16b, Smim35, Zfp346, Ranbp6, Pramel7, Gm6871, Dennd11, Foxj2, Rrp9, Septin11, Tnrc6a, Crtc1, Gzmc, Nipbl, Resf1, Acot7, Tdrp, Spata2l, Slc23a4, Bcl2l13, Syngr1, Trbv29, Dcdc2c, Hoxb4, Eps8,
Gm9958, Gabpa, Calcb, Tafa3, Rwdd2b, Rnf24, Dppa5a, Pax5, Ankrd6, Ccdc73, Ninj1, Smn1, Dnah17, 1700010I14Rik, Znrf2, Trp53, Pdcd1lg2, Lclat1, Fam151b, Zc3h8, Khdrbs1, Armc10, Cpne6, Inpp5j, Ccdc83,
Ndufaf4, C1qtnf1, Ttc28, Cldn20, Cpne4, Zfp87, Sc5d, Cers5, Edem2, Kcnj1, Angpt4, Brdt, Ptpn12, Dsn1, Alyref, Camkk2, Arhgap8, Clcnka, Xpo1, Gm11939, Nxf1, Ccdc152, Crls1, Rilpl1, Klhl6,
Mtmr14, Iah1, Klk5, Tcp11, Tmbim4, Tsen54, Tbl3, Slx9, Ldb1, Gm4131, Lrrk2, Dusp6, Sos1, Pcdh7, Tent2, Pepd, Dpp6, Frg2f1, Grik3, Tmem38b, Ogfod1, Sra1, Gaa, Add3, Kcna10,
Bet1, Csgalnact1, Eif2d, Adipoq, Zfp558, Vwce, N4bp2l2, Slc44a3, Cnnm3, Tent5a, Cks1b, Tmem208, Insyn2a, Gm527, Bcl10, Fcho1, Acbd5, Evc, Rgs8, Wdr43, Btg3, Nup42, Haus1, Bcl2l12, Alpk1,
Cplane1, Scn8a, Trpv4, Crem, Arhgap18, Agpat3, Gng8, Mrto4, Gnb5, Nsf, Defb15, Ccdc102a, Gga3, Tgfb3, Cpm, Ccny, 4933427D06Rik, Uhrf2, Aurka, Zbtb49, Col5a2, Chst2, Htr3b, Gm9945, C1qtnf12,
Tm9sf4, Rab3c, Msx3, Ndufb3, Nrip1, Lsm14b, Erg28, Ripk3, Osbpl6, Ankrd17, Sphk2, Abhd16b, Wdr47, Pdia2, Slc35e1, Cxcl16, Ets2, Or10ad1, Zfp866, Antxr2, Rrh, Kif1c, D630045J12Rik, Vgll4, Prss12,
Adprm, Pigo, Ebf4, Lsamp, Tmprss11e, Tff3, Bcl2, Rnf144a, Ralgapa1, Pex1, Cfap53, Etnk1, Tnfrsf1a, Mllt10, Nfe2l1, Gm10722, Birc6, Men1, Bend4, Smurf2, Stx1b, Nckap5, Acbd6, Rhoh, Letmd1,
Pnrc1, Adtrp, Dhdds, Tubg1, Nup62cl, Endov, Rfx3, Fntb, Zpr1, Eps8l2, Asrgl1, Slc60a2c, Cdc27, Alox5, Oca2, Nxph1, Sumf1, Nt5dc1, Ddx17, Lrrc1, Atxn2, Nsd2, Syngr4, Micu1, Grik5,
Snx18, Rgs2, Wdr83, Acox3, Spsb4, F3, Mob3c, Kmt5c, Xlr, Gm9903, Tmem219, Urb1, Gda, Gns, Csnk2b, Pfkfb1, Gm9955, AW554918, Slc22a17, Mast1, Guk1, Agrn, C1qbp, Ntmt1, Mtcl1,
Cckar, Cacna1s, Myo15a, Emcn, Gpr68, Mstn, Pqbp1, Mpzl1, Recql5, Agbl4, Ccdc30, Pmm2, Tp63, Ier3ip1, E2f3, Psmc3ip, Vsig10, Hoxb6, Dhrs9, Garin5a, Akr1b8, Zfp790, Rgsl1, Ccser2, Parpbp,
Tdg, Sh3glb1, Birc2, Tgif2, Tmsb15l, Unc13b, Klf15, Zfp385a, Traf4, Kcnmb2, Adgb, Sf3b2, Pcdh10, Sdf2, Pithd1, Cpeb1, Psmb3, Zcchc14, Nup37, Or5h19, Barhl1, Cdc14a, Rln3, Myom3, Med13,
Ift88, Cyp2j6, Coa5, Adsl, Mrps17, Tpd52, Ppp2ca, Fut4, Polg, Dnaja1, Fkbp8, Mmp19, Ptov1, Atxn1, Cib4, Sbspon, Rnf7, Cldn9, AY074887, Sbds, Slc2a9, Smpx, Gm26620, Gnpda2, Ppt2,
Chchd2l2, Ugp2, Zfp820, Nmi, Rfk, Rbm12, Appbp2, Mid1ip1, Nfya, Mbtd1, Pafah1b1, Atp7b, Abcc5, Eral1, Igf2bp2, Ccdc38, Lpcat3, Rbl2, Morn3, Chad, Tmem69, Tmem191, Prps1, Spta1, Notch4,
Bdnf, Fgd3, Ube3b, Phldb2, Siah2, Gm49486, Dmp1, Shank2, Prrt1b, Spag9, Akt2, Rnf8, Hmgcs1, Ckap4, Uggt2, Tamm41, Srrm1, Nedd4, Cnpy1, Unc93b1, Fam124b, Amfr, Dynlt1, Plac1, Ddx59,
Mrgpre, Eif3j2, Tfeb, Irak3, Apbb1ip, Krtcap3, E2f6, Abhd15, Unc5a, Nubpl, Arid4b, Mbd5, Dusp11, Coq6, Mtrf1, Hapln1, Sdhb, Zcchc17, Fndc3c1, Yy1, Slc35e3, Armc7, Ltb, Lgals9, Misp3,
Fermt2, E130116L18Rik, Il1r1, Arhgdig, Gem, Miox, Abcb8, BC051665, Adgrb1, Pbk, Nr5a1, Cdc42ep1, Rufy4, Idh3g, Sptan1, Heatr5a, Flacc1, Gm20458, Usp35, Scn4a, Mmp7, Zzz3, Gmfg, Gpatch4, Rrbp1,
Il20rb, Evi2a, Usp8, Pacsin1, Pus7, Klk7, Gml2, Or1ab2, Eif4enif1, Mtap, Pskh1, Pds5a, Tango2, Pla2g2a, Hras, Bop1, Chrnb2, Prag1, Rad52, Eif4a3l1, Ppan, Wdr24, Hadhb, Ppp1r15b, Fv1,
Klhl31, Lgals1, Kiss1r, Ppp1r2, Rps6kb2, Rap1gap, Fancd2, Lrp3, Npc2, Zcchc10, Sgf29, Mecr, Cdkl3, BC029722, Rpl10a, Lonrf2, Rbm34, Wnt4, Dnajc17, Trak2, Rps21, Ms4a15, Dolk, Fzd4, Gnptg,
Klhl21, Rab37, Slc7a1, Fam241b, Foxred2, Clk4, Zfp68, Rusc1, Sack1f, Snx5, Spata24, Neil3, Urgcp, Fndc10, Bend5, Cxcl12, Bsg, Mat2b, Tars1, Abi1, Safb, Ntm, Ttc16, Erich6, Ak8,
Abca2, Cc2d1b, Plxnd1, Zfc3h1, Pigr, Maco1, Tcirg1, Armc2, Tmcc2, Plekha5, Gls2, Acsm5, Ppp4r2, Ca2, Cep55, Myl12a, Luzp1, Mixl1, Clcc1, Rpl7a, Kat6b, Trim23, Pmm1, Gipc1, Flrt2,
Slc6a21, Mkrn1, Csmd3, Hormad2, Gpr179, Mta1, Lhpp, Dmrt2, Ergic2, Sdc3, Gpat2, H2-Q7, Atg5, Afg2a, Dcdc2a, Hhat, Gna14, Aldh2, Scarb1, Ercc6, Slc72a1, Rpia, Usp33, Csf1, Rsrc1,
Or2ag12, Fam76b, Sp140l2, Chmp7, Ppid, Naprt, Amacr, Pdxk, Prss47, Seh1l, Npy, Slc11a2, Tmprss2, Pdzd9, Cngb1, Opa1, Arhgap23, Trmt2a, Prpf8, Cbx7, Ddx4, Ctr9, Hcrtr1, Fam131a, Gorab,
Sec24c, Bdh1, Cuedc1, Ppp1r21, Elmod2, Tbk1, Gm5105, Orc4, Wbp2, Zfp267, Evi5l, Grm2, Ccdc63, Lins1, Pdgfc, Timeless, Tub, Txnrd1, Zcrb1, Fundc2, Ankk1, Nhsl2, Tnfrsf11b, Cabin1, Rem1,
Foxp3, Krabd3, Tns3, Gab2, Echs1, B3galt4, Ntn1, Fam204a, Ighj4, Sh3bgr, Mdm4, Pcbd2, Pgm2l1, Atxn7l2, Zfp54, Csnk1g3, Mme, Arhgap27, Vldlr, Kcnip4, Tal1, Ftcd, Slc30a2, Pstpip1, Pdss2,
Lrp4, Phxr2, Rnf17, Srgn, Ccdc158, Asxl3, Lgmn, Stxbp3, Gnl1, Fam169a, Map3k19, Slc22a14, Chmp1a, Mrpl52, Tgfbr3l, Ezr, Prrt4, Fbxo40, Fpgt, Rnf112, Recql, Krt34, Rdh9, Rbm10, Cftr,
Cyp4f15, Srgap1, Impa2, Map2k7, Ngef, Mnmip1, Hephl1, Tmem91, Sfrp2, Mlxip, Ywhaz, Rpl27a, Satb2, Suv39h2, Pcyt1a, Tshz3, Rfc3, Tfr2, Tdrkh, Cadm1, Fam219a, Phip, Fam162b, Sgo2, Btnl6,
Gm10762, Man1c1, B4galt3, Piwil4, Mrpl18, Exph5, Qrich1, Kif12, Ube2g1, Ahctf1, Spring1, Rita1, Gm37988, Cntn4, Tent5d, Rerg, Usp38, Dab2ip, Lemd3, Avl9, Csdc2, Nrcam, Ankrd55, Srrm2, Trappc2l,
Eef2, Nmnat2, Emc7, Saal1, Tet1, Syne2, Pld2, Hoxd12, Zmynd15, Atf2, Cacnb3, Chtop, Eftud2, Pamr1, Ylpm1, Gcfc2, Pex5l, Ifi47, Wnt7b, Gbf1, Slc7a5, Rufy2, Zfp688, Rassf3, Edn1,
Apold1, Dlat, Krtap5-2, Trmt1, Mccc1, Trappc13, Rwdd4a, Ep300, Bltp3b, Pde11a, Pbx2, Rnf166, Coro1a, Ralb, Ndufa13, Myo18b, B3glct, Sox21, Traf7, Gemin8, Abcc1, Senp3, Chl1, Myh8, Podxl,
Vcp, Tshb, Sdhc, Nip7, Thsd1, Cpsf4, Atxn2l, Ikbkb, Gpr101, Tanc1, Amn1, Lenep, Cdc14b, Atrx, Dapk2, Samd8, Bche, Ndufb4, Hus1, Kif21b, Cacna1d, P4ha2, Obsl1, Zfp212, Apip,
F2, Zbtb26, Borcs5, Arhgef38, Shroom1, Plxdc2, Zbtb2, Tspan9, Mlf1, Nek9, Entrep1, Cdca3, Ywhaq, Clec2i, Uap1l1, Bcas1, Rnf19b, Tnfrsf9, Kndc1, Alg9, Nol12, Galnt12, Aif1l, Pgk1, Cntnap3,
Bod1l, Ssbp1, Map3k20, Grin1, Ifih1, Gkn2, Polr1has, Slc27a2, Nrbp2, Arsk, Zc3h12c, Ubl5, Ric8a, Maff, Ghdc, Tmem269, Cdr2, Kif20a, Fam98a, Pak6, Mtfr1l, Bcl11a, Fubp3, Fanca, Trim17,
Pip5kl1, Metap2, Slamf6, Gprasp2, Kctd2, Sec31a, Foxo6, Col16a1, Oxnad1, Aaas, Pdgfd, Dppa2, Nr1h3, Luc7l3, Fkbp3, Rabep2, Lrr1, Arhgef28, Lyrm2, Eif4g1, Lhx2, Foxe1, Hdx, Sptlc2, Zfp369,
Prkaa1, Krtap8-1, Odf4, Astn2, Cdk5, Smarcd2, Ppip5k2, Pi4ka, Traj47, Tgif1, Eif1a, Zfp747l1, Septin1, Unc13a, Pfkfb2, Dop1a, G430095P16Rik, Scn11a, Tcf3, Rfx1, Ccdc146, Nsg1, Cdnf, Prpf39, Ngdn,
Psen2, Eif4a3, Hnrnph1, Best3, Mks1, Gnao1, Prlhr, Brd4, Ift25, Dpysl2, Gjc1, Plxna3, Nfkb2, Espn, Ermap, Cflar, Igsf9, Wbp1, Tmem132c, Sarnp, Vegfb, Nat10, Fam151a, Lipn, Zdhhc5,
Dnajb8, Dao, Mro, Klhl18, Clstn3, Gm28042, Isca2, Limch1, Kyat3, Gopc, Med17, Aup1, Aoc1l1, Pde4dip, Rab3b, Fchsd1, Slc52a2, Dcst1, Ttll11, Rif1, Gm10643, Ppp4r1, Rsbn1, Hes1, Rnf167,
Bbs4, Akr1a1, Fgf22, Sox8, Ercc6l2, Srsf11, Rapsn, Mesd, Rnf113a2, Pogz, Dpm1, Fbxw4, Ccdc59, Grm3, Acox1, Sh2d5, Prdm15, Plxna1, Glyctk, Lama4, Sesn1, Eif4g2, Hps3, Rnf215, Cep68,
Gm14180, Twnk, Ift172, Gng14, Naa60, Chsy3, Chd3, Mrps21, Gm10720, Ube2c, Gm20390, Ddx49, Man1b1, D5Ertd579e, Pof1b, R3hdm1, Xtbd1, Wdr72, Fut10, Sorcs2, Zdhhc21, Osbp2, Ccm2l, Fmo5, Mark4,
Emc10, Msrb3, Shd, Hdgfl2, Crnkl1, Erbin, Myo1d, Wdr81, Rnpepl1, Mrpl44, Tle1, Abcb1b, Ntsr1, Evl, Tsks, Rdm1, Zcchc9, Rhoc, Prickle3, Uhrf1, Tmigd3, Zfp41, Ap1m2, Spdya, Snrnp200,
Etv1, Herc3, Ivd, Med20, Flii, Ndufs1, Rbsn, Sdhaf4, Ccni, Zbed3, Pcyt1b, H3c2, Aqp6, Gm13090, Rtca, Erh, Nrbf2, Scx, Agmat, Dsel, Serpini1, Yipf5, Dtwd1, Pms1, Lims1,
Sytl3, Dctd, Tmed1, Hdgf, Ndrg2, Creb3l3, Slu7, Nf2, Sec24b, Ndufa7, Hsp90ab1, Acin1, Cxcl10, Stip1, Pwwp2a, Nek8, Snap47, Zfp184, Acvr1, Aldoa, Iqcc, Cox19, Frmd7, Gng12, Fkbp11,
Cpsf6, Alpk3, Slc29a1, Samd11, Cbln1, Zfp617, Naa35, Lrrc17, Lrrc51, Ssbp3, Prr14l, Odaph, Heg1, Cdkal1, Zmat2, Ano6, Gm20604, Paqr3, Hook3, Nars2, Clec2l, Mettl21a, Nt5el, Clcnkb, Klhdc1,
Emx1, Noxo1, Kcnd3, Atf7ip, Gm17606, Mtmr4, Rnf14, Pde4a, 2310061I04Rik, Psme1, Lrrc41, Smyd2, Kansl1, Slc38a11, Tspear, Cplx4, Uck1, Rccd1, Eml1, Art3, L1td1, Nop56, Adig, Ccdc43, Trpv1,
Pak1ip1, Ubn2, Abcg1, Gtf3a, Dnajc11, Usp48, Serp1, Ormdl1, Lrtm2, Homer3, Wnt7a, Zbtb16, Itgb6, Traf2, Dcdc2b, Apoc2, Pkn2, Nup88, Mog, Dpysl5, Kcne2, Cpne1, Lnx1, Gcc1, Zfp953,
Phf12, Wdr83os, Ica1l, Wars1, Cacna1f, Zscan12, Rps3a1, Ubald1, Ndufb10, Nr1h5, Brd2, Metap1d, Tmem143, F5, Mx1, Uba1, Sin3a, Pxdc1, Krtap19-4, Irf7, Pex12, Mphosph10, Pdzk1ip1, Ntaq1, Il1rap,
Adgrl1, Pgm5, Ern1, Gckr, Abcg4, Hsd17b3, Rab4a, Dnaaf6, Rps7, Drosha, Map2k6, Timm22, Frs3, Mcm2, Icmt, Atosb, Noa1, Ripor2, Mad2l1, Synpo, Abca13, Ddah1, Lcn5, Lcp1, Crip2,
Sh3yl1, Rnf222, Nlgn2, Adamts15, Kat2b, Nrp2, Mtch2, Kansl1l, Ache, Psme2, Smad7, Ramacl, Slco3a1, Nfkbil1, Smpd3, Dap, Gps1, Gdpd3, Vwa2, Jun, Pdcl, Socs4, Hhip, Lrmda, Pitpna,
Ttc29, Magoh, Igsf8, Rnf208, Txndc9, Slc39a3, Lamb3, Hdac4, R3hdm2, Foxn2, Sox13, Smg8, Plpp7, Mfap1b, Aadac, Calr3, Ssu2, 1700064H15Rik, Trmt61a, Wdr37, Clspn, Zfp568, Psmb4, 1810024B03Rik, Cep41,
Osbpl9, Shisa5, Decr1, Katnip, Cdk5rap3, Pbrm1, Gm28036, Prom2, Gtf2h2, Nudt1, Hdac6, Gm21738, Cfap119, St8sia6, Rps2, Myorg, Ube2t, Rela, Ffar2, Sec16a, Slc35f4, Ccl2, Igsf1, Apod, Atp10d,
Psmd9, Eif4e2, Cpsf7, Dennd5b, Zc3hav1l, Znhit1, Trim46, Asb4, Hps6, Sfmbt2, Dhrs11, Btbd16, Smpd5, Crkl, Micos10, Cacna1e, Zfp109, Nectin3, Syt6, Parp8, Arl16, Rab5c, Lin7b, Fbrsl1, Ascc3,
Hfe, Csnk1g1, Pde3b, Smc2, Foxp2, Aimp2, Nadk2, Slc12a6, Rims3, Odf2, Erbb4, Ero1a, Hspa1b, Svop, Tmc4, Adam8, Prrg4, Sigmar1, Pdik1l, Ndufv1, Tmem140, Scn1b, Pdpn, Tmf1, Rbm5,
Bag5, Krtap10-26, Fam227b, Rrp36, Tmed6, Zfp644, Kif19a, Aire, Pdpr, Zfp868, Lrp2, Fam241a, Rad9b, Strip1, Rhoj, Nr1d2, Sh3pxd2b, Ppp1r9a, Rcan2, Msh3, Arl14epl, Zfp661, Asph, Clu, Gfra3,
Gk2, Cfap70, Gm28043, Col4a2, Enpp3, Nudc, Arid2, Gmeb1, Cpeb4, Mdga1, Mrpl24, Dhrs1, Pank4, Camkv, Nkapd1, Vwf, Akap9, Bap1, Rnf10, Slc25a20, Gnat1, Rassf5, Pth1r, Ptcd1, Sar1a,
Asb18, Col11a2, Fry, Stt3a, B3gnt5, Zfp362, Arhgef17, Trhr2, Zfp976, Taar8b, Mdm2, Atg7, Fam20a, Gjb4, Ppp4r3b, St7l, Dtx2, Paics, Zbtb9, Ost4, Pals1, Usp21, Depdc7, Ptgr2, Zfp120,
Prss44, Stxbp5, Stk36, Parg, Tyro3, Pcbp1, Egr2, Atf6b, Gys1, Rabggtb, Copz2, Mageb3, Pot1a, Apc, Cask, Adipor1, Irag2, Snx11, Sugp1, Aqp3, Sh3glb2, Ehd4, Hsf2bp, Mapk8, Trbv12-1,
Vxn, Aste1, Hmx1, Pdk4, Angptl1, Prame62, Mlf2, Nus1, Lactb2, Kbtbd3, Fbxl3, Hs2st1, Mfap5, Rnf207, Fbln7, Adamts13, Micu3, Fdxr, Lpo, Xkr8, Rnaset2b, Kctd3, Ttc39b, Fosl2, Cdk9,
Rars1, 4833439L19Rik, Pold3, Gm5478, Myl10, Zfp618, Vwa3b, Hexa, Muc3a, Metrn, Qki, Cep162, Matcap1, Letm2, Serpine2, Cadm4, Stx18, Itgam, Klc4, Kctd17, B3galt2, Akr1c19, Pgls, Arg2, Cdca7,
Abitram, Srp68, Jag1, Sh3tc1, Rragd, Treml4, Pglyrp1, Pwwp2b, Tti1, Ddt, Tnp2, L3mbtl2, Atp6v1b2, Slc6a8, Dync1h1, Stim2, Tmem40, Myl2, Tmem209, S100pbp, Nhp2, Gm6793, Mst1r, Bglap3, Sco1,
Tomm6, Sowahb, Por, Hycc2, Ednra, Rassf6, Nfkbid, Prdm1, Foxj1, Anxa5, Ly6g6e, Ptcd3, Kcnk12, Mapkapk5, Crhr1, Srpk2, Stx8, Gtf2ird1, Sumf2, Vamp2, Pcgf6, Ift80, Mdn1, Foxa1, Gc,
Cysltr2, Secisbp2l, Exoc2, Foxl1, Tmem52, Rmdn3, Vmn1r194, Aldh7a1, Rin2, Synrg, Exosc10, Zfp704, Gmeb2, Lekr1, Pias3, Acsl4, Arpc5l, P2ry12, Arpp21, Ap2a1, Zfp366, Gpc2, Wiz, Armc8, Kif3b,
Tuba3a, Vwde, Tmprss6, Mcc, Plin3, Tex101, S100a16, Dhrs13, Zfp248, Zap70, Ggact, Hecw2, Tnfsf8, Cdx1, Cd274, Tmed9, Nrgn, Dok5, Plxnb3, Tnfrsf22, Tsfm, Ptprt, Apbb1, Atl3, Gtf2i

Transcription factor: Dnmt3a (DNA methyltransferase 3A)
